# Cancer stem cell, Colorectum, Colorectal Cancer

Organism: Mus musculus
Source: CellMarker 2.0
Tissue: Colorectum
Condition: Colorectal Cancer

Marker genes (4):
- Cd44 (CD44 antigen): experiment (PMID 34148069)
- Aldh1a1 (aldehyde dehydrogenase family 1, subfamily A1): experiment (PMID 34148069)
- Lgr5 (leucine rich repeat containing G protein coupled receptor 5): experiment (PMID 34148069)
- Prom1 (prominin 1): reported as CD133; experiment (PMID 34148069)

Papers: PCGF1 promotes epigenetic activation of stemness markers and colorectal cancer stem cell enrichment. Cell death & disease 2021 (PMID 34148069)
